GOBP_RIBOFLAVIN_TRANSPORT
Homo sapiens, MSigDB 2026.2.Hs, GO biological process

riboflavin transport

Exact source: GO:0032218

Members (7):
- ABCG2 (ATP binding cassette subfamily G member 2 (JR blood group))
- RTBDN (retbindin)
- SLC22A14 (solute carrier family 22 member 14)
- SLC52A1 (solute carrier family 52 member 1)
- SLC52A2 (solute carrier family 52 member 2)
- SLC52A3 (solute carrier family 52 member 3)
- TMEM237 (transmembrane protein 237)
